Organism: Homo sapiens
Source: ChEA3 tissue library, hematopoietic
Content: genes co-expressed with the factor in samples of this tissue

Co-expressed genes (300):
RP11-670N15.2, RP11-173M1.3, CES5A, M1AP, RP11-121C6.4, CETN3, SFTA3, POU5F1B, FAM231B, CDHR4, TRBV4-2, LARP1B, DYNLT3P1, RP11-315O8.1, PLOD3, MED18, AICDA, WDR97, C1orf167, RP11-393N21.1, RP11-295P9.13, GTF2IP13, SGCA, KCNG4, POMZP3,
GPN2, AC007040.11, C18orf32, CMKLR2, HINT2P1, RP4-761I2.5, PKD1L2, RP11-240E2.2, SMIM7, PAPOLG, CTH, MTND5P20, EFNA5, MCOLN3, RPL36AP53, FLRT2, RP11-758H6.1, RP11-44I10.5, BRD9P1, RAB11FIP4, AP000457.2, OR9P1P, GRAMD4P5, ANKRD20A8P, GRM3,
RP1-169I5.4, RSPH3, EVI5, GRPEL2P1, CYP1A2, SERPINA10, CTD-2197M16.1, SZT2, RP11-331H2.4, AC004022.7, CNN2P2, RP11-861L17.2, F2R, MTCYBP6, NIPA2P4, RP5-961K14.1, CTD-2537L20.1, RP11-192C21.3, ZNF705CP, TMEM82, RP11-737G21.1, RP11-613M5.1, RP5-903E17.2, FAXC, SQSTM1P1,
AC018696.1, LHFPL4, PPP1R26P5, PRAMEF26, AC013410.2, CYP11B2, CYP46A1, C11orf91, ADIG, OR10G8, RBMS1P1, GSTA12P, OR51E2, INTU, MTCYBP5, GRM2, ZNF208, DAZ3, CCDC198, AC073551.1, EEF1DP1, RP11-29H23.5, EPB41L4B, PDGFC, PRAMEF27,
ABHD18, BDH1, CAMK1, BP-2189O9.2, DEFB121, SAR1A, GSTA1, AC034198.7, ATP2A1, RP11-320N7.1, SHMT1P1, PLAAT3, DAZ1, ANKRD20A3P, ABCD1P5, GP2, MUC21, OR52M1, KRTAP19-2, IMP3P1, DENND2B, CH17-248H7.2, PIF1, AK4P5, LPIN3,
CBY3, PRAMEF9, ZDHHC4P1, RP11-154D6.2, HNRNPA1P40, EIF4BP6, LRP4, SLC22A24, ST18, LYSMD4, DCP1B, DAZ2, OR10A7, AP4E1, TMEM128, MTERF1, PCDHGA1, LMNTD1, NAV2, ANKRD18DP, SURF6P1, MED28P8, BMPR1A, ZNF571, RP11-192N10.2,
SMIM12P1, MEGF11, AC025335.1, ANKRD20A17P, NMS, C19orf12, OPHN1, HOXB7, GU182351.6, RP11-621H8.1, FSD2, FTLP13, RAD9B, RP11-483G21.3, SLC25A53, ACO1, RP11-184C23.4, MYO7A, RP11-1109M24.15, TCAF2, RPS6KA6, RP11-15E1.6, KBTBD12, RP11-416K24.1, WDR24,
HAUS8, EIF1P2, TMEM106B, RP11-751L19.1, CALHM5, HSD11B1, ENPP7P3, GINS1, SEC61G, RPL7P34, CCL20, CHST12, TPK1, ZNF43, TMEM192, CACNA1A, PLGLA, GTF2IP12, CEP126, RP11-492I2.1, AC171558.3, DHX37, POLE, RAB40B, PRAMEF25,
GPC2, DMWD, SNCAIP, KALRN, OR7C1, DOCK11, CFL1P4, PRELID1P3, RP11-113I24.1, CDC20B, ZNF547, COL20A1, GU182353.1, HNRNPA3P2, COMMD10, GUCY2C, COX16, RP11-149P14.1, PRDM5, AC093166.3, SEPTIN14, SKINT1L, CIROZ, GLIPR1L2, VMA12,
PLA2G2E, P2RX5-TAX1BP3, A4GNT, AC006509.7, CRPPA, ABCC9, DEFA6, UNGP1, CCDC183, HCAR1, SIGLEC17P, GIMAP1, KRTAP4-2, SYTL2, FADS6, SLITRK2, ZNF774, GHSR, LCE1C, DLEC1, GIPR, CECR7, BICC1, DPYSL5, SLC27A5,
SHLD3, CCDC141, BCL7C, RP13-483F6.2, KIF17, CTD-2245F17.3, OR52L1, RP11-777B9.5, GPR137C, ATP6V1C2, LDB3, STK3, TSPY20P, GMFB, CLN5, CHST5, RP11-244K5.6, EPYC, FARP1, REPS2, ZNF519, GABRA4, RP11-310N16.1, SLC22A25, AP1M1,
RP11-415H23.4, UBE2V1P11, YIPF4, PMCHL2, UGT1A4, SLC35E3, SOWAHC, SHISA2, ADAMTSL3, RP4-725G10.3, ATAD3C, CNNM2, CAMK2B, NPSR1, TAF1L, ZNF483, ADGRV1, WDR90, KCNJ2, HYKK, FEN1P1, TIMM17B, TRIM23, AC156455.2, CHRNB1

Transcription factor: MYF5 (myogenic factor 5)
